Transcription factor: PRDM10 (PR/SET domain 10)
Species: Homo sapiens
Database: ChEA3 tissue library, lymphatic
Content: genes co-expressed with the factor in samples of this tissue

Co-expressed genes (300):
ZBTB26, USP42, NAPB, POLG2, KDM2B, MED23, DDI2, ZNF786, IREB2, SLF2, POC5, RNF216P1, ZNF776, AKAP10, ZNF770, TPP2, ZNF514, SIKE1, IKZF1, DDX20, TAMM41, MED1, CHD8, GMCL1, HOMEZ,
GPBP1L1, PAQR8, DCAF17, YTHDC2, ZBTB11, CWC22, EMSY, INVS, ATF2, ANKIB1, UBE4A, ZNF236, CEP350, SLFN5, CMTR2, AP4E1, TNPO3, GCC1, ZNF782, ZNF510, NEU3, CRLF3, SIN3A, TBX19, RPS6KA3,
SUPT16H, ANAPC1, DPP8, INTS13, SLC25A53, DUSP8P5, CEP76, SYNRG, BTAF1, C2orf69, BAZ2A, ATP11B, DROSHA, KMT2E, TRAPPC10, FOXJ2, KIF2A, R3HCC1L, LY75, SP4, C17orf67, BRD8, DBF4, USP27X, GPATCH8,
PRP4K, NIPA1, ZKSCAN5, RFFL, RBM12, ZNF354C, HEATR5B, ZFP91, ELF4, NKRF, RBM28, GPRASP3, GLE1, ZNF780A, SCAF8, CERKL, CPSF2, ITGA4, SRR, ZSCAN25, INTS2, CLHC1, PTPRC, SLC35D4, ARHGAP19,
UBXN7, KANSL1, RAB8B, LRFN1, NUP153, BORA, SEPTIN6, PDS5A, DDX6, RASGRP1, TRAPPC8, ZNF419, PDE12, ZNF485, PSPN, ZBTB40, UBR1, SLC7A6, NUP50, RBL2, CNOT6, SP1, GPR174, PRPF40A, PPP4R3B,
ETS1, SECISBP2L, CEP120, TBP, JARID2, ZNF484, RRP1B, ZBTB24, NEDD1, PRRC1, ZKSCAN8, BPTF, ZNF142, LNX2, H2BC19P, SRPK2, TCHP, FLACC1, RGPD8, CEP85L, ZNF24, ZNF646, SF3B1, CCDC93, DTWD2,
MBTD1, RP11-244H3.4, TPR, RP11-216N14.7, DCLRE1C, HIPK1, AASDH, WIPF1, LINC02210, MPHOSPH9, ANKHD1-EIF4EBP3, PARP4, LEMD3, FBXO3, C5orf63, ASXL2, ZNF614, PHC3, EPM2AIP1, UHMK1, ADAMTS20, TMEM170A, HSPBAP1, LRRC8D, RNF169,
LPIN2, DIDO1, AC005517.3, TRAV26-1, MTBP, RBM48, CHD6, DDX17, TUT7, SUDS3, TRRAP, FOXJ3, ZNF317, BRD10, DIP2B, RASSF5, SLC9B1, DGKA, CNOT6L, ZBTB2, NHLRC2, PTAR1, HEATR1, ZNF85, SERTAD2,
XPO4, BRPF1, PRR14L, PIGCP1, LGALS8, ZBED4, ICE1, CAPS2, NPAT, FOXN2, MOSPD2, NLRC3, SMG7, ASB7, RP11-548K23.11, BCLAF1, IRAK4, CAMK4, QTRT2, ZNF160, VWA8, ZNF346, CCDC66, ORC2, CPEB3,
CEP135, RIOK1, DCAF7, PRORP, RP11-548H18.2, CLEC2D, EIF4EBP2, INPP4A, NUP62, AP3M1, APC, ALKBH8, FAM193A, RP11-488L18.4, ZNF655, PCNX4, TASOR, IPO8, NCAPD2, NUP188, KCNG4, ACSBG2, LYST, ARL10, ZC3H11A,
FNBP1, RBL1, LIG3, TRAPPC11, POM121C, PPP2R5C, HAUS6, NAA30, BRWD3, ANKRD17, CCNT2, MTR, RBM33, EPS15, MSL2, SRPK1, ZNF740, SLTM, RP11-213G2.3, STAG3L4, NFYA, OTULIN, NKTR, KICS2, LBR,
TRAV36DV7, PPM1E, NCOA2, RAB39B, KLHL32, MSH3, MOB1B, DCLRE1B, KDM2A, ZBTB44, IQGAP2, FAM111A, USP7, PTPRT, EDEM1, DHX9, USP28, SLC38A1, CHIC1, OSTCP1, RRP8, TMEM131L, DENND4A, CCSAP, RP11-255H23.2
